phosphoribosylaminoimidazolecarboxamide formyltransferase activity
Dictyostelium discoideum, Gene Ontology annotations

Catalysis of the reaction: 10-formyltetrahydrofolate + 5'-phosphoribosyl-5-amino-4-imidazolecarboxamide = tetrahydrofolate + 5'-phosphoribosyl-5-formamido-4-imidazolecarboxamide.

Identifier: GO:0004643
Parent terms: is a hydroxymethyl-, formyl- and related transferase activity
Aspect: molecular function
Evidence codes: IBA biological aspect of ancestor; IEA electronic annotation; ISS sequence or structural similarity

Genes annotated directly (1):
- purH (AICAR transformylase / IMP cyclohydrolase): enables, IEA; ISS; IBA
